Organism: Homo sapiens
Source: miEAA, miRPathDB GO Biological process mature

microRNAs (21):
hsa-miR-9-5p, hsa-miR-101-3p, hsa-miR-29a-3p, hsa-miR-200c-3p, hsa-miR-200b-3p, hsa-miR-376c-3p, hsa-miR-6132, hsa-miR-34a-5p, hsa-miR-133b, hsa-miR-21-5p, hsa-miR-1-3p, hsa-miR-5088-5p, hsa-miR-6836-5p, hsa-miR-4720-3p, hsa-miR-199a-5p, hsa-miR-135a-5p, hsa-miR-429, hsa-miR-125a-5p, hsa-miR-224-5p, hsa-miR-19a-3p, hsa-miR-126-3p

microRNA set: positive regulation of cell projection organization
